# MP:0002084 abnormal developmental patterning

Organism: Mus musculus
Source: Enrichr library MGI Mammalian Phenotype 2017
Set type: genes associated with a phenotype

Genes (84):
Gli2, Smad2, Alg13, Fn1, Rbl2, Ext1, Terc, Lmx1b, Tfap2c, Gdf3, Huwe1, Xrcc2, Nf2, Mllt3, Qki, Sall4, Prickle1, Lefty2, Kdm6a, Pdpk1, Dync2li1, Nodal, Gata4, Cep120, Epb41l5,
Foxd3, Axin1, Fuz, Pten, Zbtb17, Kif3a, Fgfr2, Fgf8, Pitx2, Rbbp7, Apc, Htt, AKAP17BP, Atrx, Foxf1, Smo, Fktn, Rad50, Rasa1, Brca2, Hsp90b1, Rbm3, Hnf1b, Prkar1a, Bptf,
Ppp1r8, Atad3a, Mtor, Kdm5c, Bcor, Poglut1, Fgfr1, Sufu, Wls, Hus1, Trim33, Amot, Hif1a, Furin, Bard1, Nckap1, Rps6ka6, Nr6a1, Ptk2, Rad51d, Hira, Nsd1, Ctnnb1, Chd1, Supt20,
Mapk1, Pbx1, Tsix, Cripto, Brca1, Numb, Suz12, Foxa2, Paxip1
